Relations of Homo sapiens RTKN2 in MSigDB transcription factor motif sets, through Pathway Commons

RTKN2 has its expression controlled by GATA4; LEF1; MECOM; NRF1; TCF3.